GO0001975 response to amphetamine
Mus musculus, miEAA, miRWalk GO mature

microRNAs (13):
mmu-let-7b-5p, mmu-let-7d-5p, mmu-miR-124-3p, mmu-miR-132-3p, mmu-miR-15a-5p, mmu-miR-19b-3p, mmu-miR-24-3p, mmu-miR-297a-5p, mmu-miR-301b-3p, mmu-miR-324-3p, mmu-miR-340-5p, mmu-miR-34b-5p, mmu-miR-362-5p
